DrugBank Drug Targets
Organism: Homo sapiens
Source: Harmonizome
Sets of proteins targeted by drugs by manual literature curation

Deoxycholic Acid: ABCB11, SLC10A1, SLC10A2, SLCO1A2
  A dihydroxy-5beta-cholanic acid that has formula C24H40O4. (Chemical Entities of Biological Interest Ontology, CHEBI_28834)
Flupentixol: ADRA1A, CHRM1, DDC, DRD1, DRD2, HTR2A
SRT501: SIRT1
N-ISOBUTYL-N-[4-METHOXYPHENYLSULFONYL]GLYCYL HYDROXAMIC ACID: MMP10, MMP12, MMP20, MMP3
CP-122721: TACR1
Bambuterol: ADRB2, BCHE
Homoharringtonine: RPL3
IMC-1C11: FLT1, FLT4, KDR
Purvalanol: CDK4, MAPK1, MAPK3, SRPK2
Carboxymethylthio-3-(3-Chlorophenyl)-1,2,4-Oxadiazol: CTH
Pegfilgrastim: CSF3R, ELANE
AZD6140: P2RY12
Cyclohexyl-pentyl-maltoside: CYP2B6
Fudp: NME1
Penicillamine: SLCO1B1
3,5-Diiodotyrosine: IYD, PKIA, PRKACA, PRSS1
TTP889: F9
3,6,9,12,15,18-HEXAOXAICOSANE: PIN1
  A polyether that has formula C14H30O6. (Chemical Entities of Biological Interest Ontology, CHEBI_39576)
Tricarballylic Acid: ACO2
  A tricarboxylic acid that is glutaric acid in which one of the beta-hydrogens is substituted by a carboxy group. (Chemical Entities of Biological Interest Ontology, CHEBI_45969)
SEBACIC ACID: HBA1, HBB
  An alpha,omega-dicarboxylic acid that is the 1,8-dicarboxy derivative of octane. (Chemical Entities of Biological Interest Ontology, CHEBI_41865)
Scopolamine: CHRM1, CHRM2, CHRM3, CHRM4, CHRM5, SI
  A tropane alkaloid that is the (S)-tropic acid ester of 6beta,7beta-epoxy-1alphaH,5alphaH-tropan-3alpha-ol. (Chemical Entities of Biological Interest Ontology, CHEBI_16794)
Progabide: GABBR1, GABRA1
Benzylpenicilloyl Polylysine: FCER1A, FCER1G
  Poly-L-lysine (n > 40) in which 50-70% of the epsilon-amino groups are substituted with benzylpenicilloyl groups. It is used as a skin-testing reagent to detect immunoglobulin E antibodies in people with a history of penicillin allergy. (Chemical Entities of Biological Interest Ontology, CHEBI_59297)
5-Iodouracil: DPYD
  An organoiodine compound consisting of uracil having an iodo substituent at the 5-position. (Chemical Entities of Biological Interest Ontology, CHEBI_43636)
OSI-7904L: TYMS
Cefonicid: ALB
Cetirizine: HRH1
  A member of the class of piperazines that is piperazine in which the hydrogens attached to nitrogen are replaced by a (4-chlorophenyl)(phenyl)methyl and a 2-(carboxymethoxy)ethyl group respectively. (Chemical Entities of Biological Interest Ontology, CHEBI_3561)
2,2'-{[9-(HYDROXYIMINO)-9H-FLUORENE-2,7-DIYL]BIS(OXY)}DIACETIC ACID: CHEK1
Crofelemer: ANO1, CFTR
Econazole: CYP19A1, CYP2E1
  A racemate composed of equimolar amounts of (R)- and (S)-econazole. Used (as its nitrate salt) to treat skin infections such as athlete's foot, jock itch, ringworm and other fungal skin infections. (Chemical Entities of Biological Interest Ontology, CHEBI_4754)
